lung cancer
Xenopus tropicalis, Alliance of Genome Resources disease annotations

A respiratory system cancer that is located in the lung.

Identifier: DOID:1324
Synonyms: cancer of lung; cancer of the lung; lung cancers; MAP3K8-RELATED CONDITION; PPP2R1B-RELATED CONDITION; pulmonary cancer
Parent terms: is a respiratory system cancer; is a Lung Neoplasms
Child terms with annotated genes: bronchus cancer (393); lung carcinoma (411); pulmonary blastoma (3); adenosquamous lung carcinoma (1); pulmonary neuroendocrine tumor (2)
Further genes annotated only to more specific terms: 311
Evidence codes: IEA electronic annotation

Associated genes (179):
- ace: implicated via orthology, IEA based on ACE (Hsa)
- acsl3: marker via orthology, IEA based on ACSL3 (Hsa)
- adam28: implicated via orthology, IEA based on ADAM28 (Hsa)
- adam28.2: implicated via orthology, IEA based on ADAM28 (Hsa)
- adam28.3: implicated via orthology, IEA based on ADAM28 (Hsa)
- adam28.4: implicated via orthology, IEA based on ADAM28 (Hsa)
- alx4: implicated via orthology, IEA based on ALX4 (Hsa)
- arid2: implicated via orthology, IEA based on ARID2 (Hsa)
- atr (ATR serine/threonine kinase): implicated via orthology, IEA based on ATR (Hsa)
- axin1 (axin 1): implicated via orthology, IEA based on AXIN1 (Hsa) | marker via orthology, IEA based on AXIN1 (Hsa)
- axin2: implicated via orthology, IEA based on AXIN2 (Hsa)
- braf: implicated via orthology, IEA based on BRAF (Hsa)
- ca12 (carbonic anhydrase XII): implicated via orthology, IEA based on CA12 (Hsa) | marker via orthology, IEA based on CA12 (Hsa)
- calr: marker via orthology, IEA based on CALR (Hsa)
- casp8: implicated via orthology, IEA based on CASP8 (Hsa)
- cblb: implicated via orthology, IEA based on CBLB (Hsa)
- ccng1: marker via orthology, IEA based on CCNG1 (Hsa)
- cdkn1b: marker via orthology, IEA based on Cdkn1b (Rno)
- cdknx: implicated via orthology, IEA based on Cdkn1c (Rno) | marker via orthology, IEA based on Cdkn1c (Rno)
- cftr: implicated via orthology, IEA based on CFTR (Hsa)
- chd4: implicated via orthology, IEA based on CHD4 (Hsa)
- chrna3l: implicated via orthology, IEA based on CHRNA3 (Hsa)
- chrna5: implicated via orthology, IEA based on CHRNA5 (Hsa)
- chrna7: implicated via orthology, IEA based on CHRNA7 (Hsa)
- chrnb4: implicated via orthology, IEA based on CHRNB4 (Hsa)
- cks1b: implicated via orthology, IEA based on CKS1 (Sce)
- clptm1l: implicated via orthology, IEA based on CLPTM1L (Hsa)
- col10a1 (collagen, type X, alpha 1): implicated via orthology, IEA based on COL10A1 (Hsa)
- col6a6: implicated via orthology, IEA based on COL6A5 (Hsa)
- comt: implicated via orthology, IEA based on COMT (Hsa)
- comt.2: implicated via orthology, IEA based on COMT (Hsa)
- csf1r: marker via orthology, IEA based on CSF1R (Hsa) | implicated via orthology, IEA based on CSF1R (Hsa)
- ctnnb1: marker via orthology, IEA based on CTNNB1 (Hsa)
- cttn: implicated via orthology, IEA based on CTTN (Hsa)
- cxcr4: marker via orthology, IEA based on CXCR4 (Hsa)
- cyp1a1: implicated via orthology, IEA based on CYP1A1 (Hsa)
- cyp24a1: implicated via orthology, IEA based on CYP24A1 (Hsa) | marker via orthology, IEA based on CYP24A1 (Hsa)
- cyp2a6.10: implicated via orthology, IEA based on CYP2A6 (Hsa)
- cyp2a6.3: implicated via orthology, IEA based on CYP2A6 (Hsa)
- cyp2a6.4: implicated via orthology, IEA based on CYP2A6 (Hsa)
- cyp2a6.5: implicated via orthology, IEA based on CYP2A6 (Hsa)
- cyp2a6.6: implicated via orthology, IEA based on CYP2A6 (Hsa)
- cyp2a6.7: implicated via orthology, IEA based on CYP2A6 (Hsa)
- cyp2a6.8 (cytochrome P450 family 2 subfamily A member 6 gene 8): implicated via orthology, IEA based on CYP2A6 (Hsa)
- cyp2a6.9: implicated via orthology, IEA based on CYP2A6 (Hsa)
- cyp2g1: implicated via orthology, IEA based on CYP2A6 (Hsa)
- cyp2h2: implicated via orthology, IEA based on CYP2A6 (Hsa)
- dab2ip: implicated via orthology, IEA based on DAB2IP (Hsa)
- dagla: implicated via orthology, IEA based on DAGLA (Hsa)
- ddr2: implicated via orthology, IEA based on DDR2 (Hsa)
- dnmt1: marker via orthology, IEA based on DNMT1 (Hsa)
- dnmt3a: marker via orthology, IEA based on DNMT3A (Hsa)
- dvl3: implicated via orthology, IEA based on DVL3 (Hsa)
- egfr: implicated via orthology, IEA based on EGFR (Hsa)
- epx: implicated via orthology, IEA based on MPO (Hsa)
- erbb2: implicated via orthology, IEA based on ERBB2 (Hsa)
- ercc5: marker via orthology, IEA based on ERCC5 (Hsa)
- ercc6: implicated via orthology, IEA based on ERCC6 (Hsa)
- esco2: marker via orthology, IEA based on ESCO2 (Hsa)
- ezh2: implicated via orthology, IEA based on EZH2 (Hsa)
- faslg: implicated via orthology, IEA based on FASLG (Hsa)
- fasn: marker via orthology, IEA based on FASN (Hsa)
- fgf9 (fibroblast growth factor 9): implicated via orthology, IEA based on Fgf9 (Mmu)
- fgfr2: implicated via orthology, IEA based on FGFR2 (Hsa)
- fosl2: implicated via orthology, IEA based on FOSL2 (Hsa)
- foxa1: implicated via orthology, IEA based on FOXA1 (Hsa)
- foxm1: implicated via orthology, IEA based on Foxm1 (Mmu)
- fut7: marker via orthology, IEA based on FUT7 (Hsa)
- gata1: marker via orthology, IEA based on GATA1 (Hsa)
- gc: marker via orthology, IEA based on GC (Hsa)
- gpx1: implicated via orthology, IEA based on GPX1 (Hsa)
- gpx3 (glutathione peroxidase 3): marker via orthology, IEA based on GPX3 (Hsa)
- gstm1: implicated via orthology, IEA based on GSTM1 (Hsa)
- gstt1 (glutathione S-transferase theta 1): implicated via orthology, IEA based on GSTT1 (Hsa)
- hbe1: marker via orthology, IEA based on HBB (Hsa)
- hbe1.2: marker via orthology, IEA based on HBB (Hsa)
- hbg2 (hemoglobin subunit gamma 2): marker via orthology, IEA based on HBB (Hsa)
- hnrnpl: implicated via orthology, IEA based on HNRNPL (Hsa)
- idh2: implicated via orthology, IEA based on IDH2 (Hsa)
- igf1r: implicated via orthology, IEA based on IGF1R (Hsa)
- il1r2: implicated via orthology, IEA based on IL1R2 (Hsa)
- iqsec1: implicated via orthology, IEA based on IQSEC1 (Hsa)
- ireb2: implicated via orthology, IEA based on IREB2 (Hsa)
- irf1: implicated via orthology, IEA based on IRF1 (Hsa)
- irs4: implicated via orthology, IEA based on IRS4 (Hsa)
- itgav: implicated via orthology, IEA based on ITGAV (Hsa)
- kdm4a: marker via orthology, IEA based on KDM4A (Hsa)
- kdm4b: marker via orthology, IEA based on KDM4B (Hsa)
- kif11: implicated via orthology, IEA based on CIN8 (Sce)
- kras: marker via orthology, IEA based on KRAS (Hsa) | implicated via orthology, IEA based on KRAS (Hsa), Kras (Mmu)
- LOC100135405: implicated via orthology, IEA based on COMT (Hsa)
- LOC100489735: marker via orthology, IEA based on MMP3 (Hsa)
- LOC100490728: implicated via orthology, IEA based on AZGP1 (Hsa)
- LOC100491214: marker via orthology, IEA based on MMP3 (Hsa)
- LOC101735171: marker via orthology, IEA based on HBB (Hsa)
- LOC105946911: implicated via orthology, IEA based on ADAM28 (Hsa)
- LOC116409531: implicated via orthology, IEA based on SOX30 (Hsa)
- LOC116409544: implicated via orthology, IEA based on ADAM28 (Hsa)
- lrp1b: implicated via orthology, IEA based on LRP1B (Hsa)
- map2k4: implicated via orthology, IEA based on MAP2K4 (Hsa)
- map3k8 (mitogen-activated protein kinase kinase kinase 8): implicated via orthology, IEA based on MAP3K8 (Hsa)
- mat2a: implicated via orthology, IEA based on MAT2A (Hsa)
- mbd1: implicated via orthology, IEA based on MBD1 (Hsa)
- mbd4: implicated via orthology, IEA based on MBD4 (Hsa)
- mbl2: implicated via orthology, IEA based on MBL2 (Hsa)
- mcl1: implicated via orthology, IEA based on MCL1 (Hsa)
- mef2d: marker via orthology, IEA based on MEF2D (Hsa)
- mhc1-uaa (major histocompatibility complex, class I, UA alpha chain): implicated via orthology, IEA based on AZGP1 (Hsa)
- mhc1-uba1.2: implicated via orthology, IEA based on AZGP1 (Hsa)
- mhc1-uba12 (major histocompatibility complex, class 1, UB alpha chain, subfamily 12): implicated via orthology, IEA based on AZGP1 (Hsa)
- mhc1-uba13: implicated via orthology, IEA based on AZGP1 (Hsa)
- mhc1-uba13.3: implicated via orthology, IEA based on AZGP1 (Hsa)
- mhc1-uba13.4 (major histocompatibility complex, class 1, UB alpha chain, subfamily 13, member 4): implicated via orthology, IEA based on AZGP1 (Hsa)
- mhc1-uba16: implicated via orthology, IEA based on AZGP1 (Hsa)
- mhc1-uba16.2: implicated via orthology, IEA based on AZGP1 (Hsa)
- mhc1-uba16.3 (major histocompatibility complex, class 1, UB alpha chain, subfamily 16, member 3): implicated via orthology, IEA based on AZGP1 (Hsa)
- mhc1-uba2.2: implicated via orthology, IEA based on AZGP1 (Hsa)
- mhc1-uba4: implicated via orthology, IEA based on AZGP1 (Hsa)
- mhc1-uba5: implicated via orthology, IEA based on AZGP1 (Hsa)
- mhc1-uba6: implicated via orthology, IEA based on AZGP1 (Hsa)
- mhc1-uba7.6: implicated via orthology, IEA based on AZGP1 (Hsa)
- mhc1-uca (major histocompatibility complex, class 1, UC alpha chain): implicated via orthology, IEA based on AZGP1 (Hsa)
- mhc1-uda: implicated via orthology, IEA based on AZGP1 (Hsa)
- mki67: marker via orthology, IEA based on MKI67 (Hsa)
- mlh1 (mutL homolog 1): implicated via orthology, IEA based on MLH1 (Hsa)
- mmp1: implicated via orthology, IEA based on MMP1 (Hsa)
- mpo: implicated via orthology, IEA based on MPO (Hsa)
- mpzl3: implicated via orthology, IEA based on MPZL3 (Hsa)
- msh2: implicated via orthology, IEA based on MSH2 (Hsa)
- myc: marker via orthology, IEA based on MYC (Hsa)
- myd88: implicated via orthology, IEA based on MYD88 (Hsa)
- ncoa6: implicated via orthology, IEA based on NCOA6 (Hsa)
- nf2: implicated via orthology, IEA based on NF2 (Hsa)
- nfkb1: marker via orthology, IEA based on NFKB1 (Hsa)
- nfkbia: implicated via orthology, IEA based on NFKBIA (Hsa)
- nos2: implicated via orthology, IEA based on NOS2 (Hsa)
- pagr1: implicated via orthology, IEA based on PAGR1 (Hsa)
- pik3ca: implicated via orthology, IEA based on PIK3CA (Hsa)
- pole: implicated via orthology, IEA based on POLE (Hsa); IEA based on POL2 (Sce)
- pot1: implicated via orthology, IEA based on POT1 (Hsa)
- ppp2r1b (protein phosphatase 2 regulatory subunit A, beta): implicated via orthology, IEA based on PPP2R1B (Hsa)
- prdm1: marker via orthology, IEA based on PRDM1 (Hsa)
- ptgs2: implicated via orthology, IEA based on Ptgs2 (Rno)
- ptpn11: implicated via orthology, IEA based on PTPN11 (Hsa)
- rac1: implicated via orthology, IEA based on RAC1 (Hsa)
- rad52: implicated via orthology, IEA based on RAD52 (Hsa)
- recql: implicated via orthology, IEA based on RECQL (Hsa)
- rictor: implicated via orthology, IEA based on RICTOR (Hsa)
- rnaset2: implicated via orthology, IEA based on RNASET2 (Hsa)
- robo1: implicated via orthology, IEA based on Robo1 (Mmu)
- rtel1 (regulator of telomere elongation helicase 1): implicated via orthology, IEA based on RTEL1 (Hsa)
- setdb1: implicated via orthology, IEA based on SETDB1 (Hsa)
- sf3b4: implicated via orthology, IEA based on SF3B4 (Hsa)
- sftpb: marker via orthology, IEA based on SFTPB (Hsa)
- shox2: implicated via orthology, IEA based on SHOX2 (Hsa)
- slc67a1: implicated via orthology, IEA based on SLC67A1 (Hsa)
- slco1b3: marker via orthology, IEA based on SLCO1B3 (Hsa)
- sod2: implicated via orthology, IEA based on SOD2 (Hsa)
- sox30: implicated via orthology, IEA based on SOX30 (Hsa)
- sox9: marker via orthology, IEA based on SOX9 (Hsa) | implicated via orthology, IEA based on SOX9 (Hsa)
- src: implicated via orthology, IEA based on SRC (Hsa)
- srsf6: marker via orthology, IEA based on SRSF6 (Hsa)
- stim1: implicated via orthology, IEA based on STIM1 (Hsa)
- sult1a1: implicated via orthology, IEA based on SULT1A1 (Hsa)
- tert: marker via orthology, IEA based on TERT (Hsa)
- tes: implicated via orthology, IEA based on TES (Hsa)
- tnc: marker via orthology, IEA based on TNC (Hsa)
- tp63 (tumor protein p63): implicated via orthology, IEA based on TP63 (Hsa)
- tp73 (tumor protein p73): implicated via orthology, IEA based on TP73 (Hsa)
- tpr: implicated via orthology, IEA based on MLP1 (Sce), MLP2 (Sce)
- trit1: implicated via orthology, IEA based on MOD5 (Sce)
- trpc4: implicated via orthology, IEA based on TRPC4 (Hsa)
- ttr: marker via orthology, IEA based on TTR (Hsa)
- wt1: marker via orthology, IEA based on WT1 (Hsa)
- XB22062350: implicated via orthology, IEA based on NAT2 (Hsa)
- XB5745823: marker via orthology, IEA based on HBB (Hsa)
- xpc: implicated via orthology, IEA based on Xpc (Mmu); IEA based on XPC (Hsa)
- xrcc1: implicated via orthology, IEA based on XRCC1 (Hsa)
- xrn2: implicated via orthology, IEA based on XRN2 (Hsa)
